Activation of PKC Through G Protein-Coupled Receptor
Homo sapiens, SMPDB, Enrichment Map gene sets

Identifier: SMP0108012

Genes (4):
GNAQ, ITPR1, PLCB1, PRKCA
